Organism: Homo sapiens
Source: Probes & Drugs

Targets (4):
- NPC1 (NPC intracellular cholesterol transporter 1): biochemical pActivity 6.7
- RAB9A (RAB9A, member RAS oncogene family): biochemical pActivity 6.5
- RORC (RAR related orphan receptor C): biochemical pActivity 6.8
- SMN1 (survival of motor neuron 1, telomeric): biochemical pActivity 5.05

Compound: PD229916
